# Short phalanx of the thumb

Organism: Homo sapiens
Source: Human Phenotype Ontology gene annotations

Hypoplastic (short) thumb phalanx.

Genes with this phenotype in their diseases (1):
- KCNH1 (potassium voltage-gated channel subfamily H member 1): Temple-Baraitser syndrome (ORPHA:420561, occasional)

Further genes annotated to more specific terms (39):
BRD4 CANT1 FZD2 GDF5 LAMA5 SMC1A LEF1 NIPBL BMPR1B PIK3CD HOXA13 DLK1 SALL4 PCNT VPS35L MAP3K7 KNSTRN ACVR1 SMC3 SETBP1 FANCI HDAC8 GNAS MAU2 ROBO1
TOP2B SOX9 ERI1 BNIP1 IHH MEG3 RAD21 TBX5 SRCAP NOG RTL1 FLNA PTCH1 SF3B4

Identifier: HP:0009660
Synonyms: Hypoplastic thumb phalanges; Hypoplastic/small phalanges of the thumb; Short thumb bone; Short thumb phalanges
Parent terms: is a Aplasia/Hypoplasia of the phalanges of the thumb; is a Short thumb
Child terms with annotated genes: Short proximal phalanx of thumb (3); Short distal phalanx of the thumb (8); Short 1st metacarpal (31)
